GRIN2A (Homo sapiens): relations recorded in curated interaction databases

GRIN2A interacts with ABCB9 (BioGRID) [PMID 33961781]; ABCD4 (BioGRID) [PMID 33961781]; ACTN1 (HPRD) [PMID 11854440]; AKT1 (IntAct/BioGRID) [PMID 25640309]; AP1M1 (BioGRID/HPRD) [PMID 15254094]; AP2M1 (BioGRID) [PMID 15254094]; AP4M1 (HPRD) [PMID 15254094]; APLP1 (BioGRID) [PMID 25683482]; APLP2 (BioGRID) [PMID 25683482]; APP (BioGRID) [PMID 19811606, 23621516]; ARHGAP32 (HPRD) [PMID 12531901]; ATP2A3 (BioGRID) [PMID 33961781]; ATP5MC1 (BioGRID) [PMID 33961781]; CAMK2A (HPRD) [PMID 11104776]; CAMK2B (HPRD) [PMID 12147342]; CANX (BioGRID) [PMID 33961781]; CASK (HPRD) [PMID 16637659]; CDK5 (HPRD) [PMID 11675505]; CISD2 (BioGRID) [PMID 33961781]; CSNK2A1 (BioGRID) [PMID 20869595]; CSNK2A2 (BioGRID) [PMID 20869595]; CSNK2B (BioGRID) [PMID 20869595]; DLG1 (BioGRID/HPRD) [PMID 8601796, 10336672, 12933808]; DLG2 (BioGRID/HPRD) [PMID 9278515, 10648730]; DLG3 (BioGRID/HPRD) [PMID 9278515, 11937501, 12070168].
GRIN2A interacts with DLG4 (IntAct/DIP/BioGRID/HPRD) [PMID 8601796, 9278515, 9286858, 10336672, 10648730, 11937501 and 11 more]; DLGAP1 (BioGRID/HPRD) [PMID 9286858]; DNAJC18 (BioGRID) [PMID 33961781]; ERBB4 (HPRD) [PMID 16767099]; FYN (BioGRID/HPRD) [PMID 9892651, 10458595, 12419528, 12932824]; GRIN1 (BIND/IntAct/BioGRID/HPRD) [PMID 9721050, 11279200, 12191494, 12391275, 14602821, 14732708 and 9 more]; GRIN2B (BioGRID) [PMID 15888440, 33961781]; GRIN3A (BioGRID/HPRD) [PMID 12391275, 17997397]; GRIN3B (BioGRID/HPRD) [PMID 12008020, 14602821]; GRM5 (BioGRID) [PMID 30214040]; HERC2 (BioGRID) [PMID 33961781]; HIGD2A (BioGRID) [PMID 33961781]; IL16 (HPRD) [PMID 10479680]; IL17C (BioGRID) [PMID 33961781]; LMF2 (BioGRID) [PMID 33961781]; LRP1 (IntAct/DIP) [PMID 17360663]; LRP6 (BioGRID) [PMID 33961781]; LY6D (BioGRID) [PMID 33961781]; METTL9 (BioGRID) [PMID 33961781]; MIB1 (BioGRID) [PMID 33961781]; NEDD4 (BioGRID) [PMID 23639431]; NETO1 (BioGRID) [PMID 23621516]; NEURL4 (BioGRID) [PMID 33961781]; NOS1 (IntAct/DIP) [PMID 17360663]; NUDT16L2P (BioGRID) [PMID 33961781].
GRIN2A interacts with NXNL2 (BioGRID) [PMID 33961781]; PATJ (HPRD) [PMID 9647694]; PDE3B (BioGRID) [PMID 33961781]; PIGA (BioGRID) [PMID 33961781]; PLCG1 (HPRD) [PMID 9231720]; PODN (BioGRID) [PMID 33961781]; PPP2CA (BioGRID) [PMID 33961781]; PPP2R1A (BioGRID) [PMID 33961781]; PPP2R1B (BioGRID) [PMID 33961781]; PPP2R5B (BioGRID) [PMID 33961781]; PPP2R5D (BioGRID) [PMID 33961781]; PPP2R5E (BioGRID) [PMID 33961781]; PRKCA (HPRD) [PMID 11104776]; PTK2B (BioGRID/HPRD) [PMID 11478920, 12576483]; PTPN4 (BioGRID/HPRD) [PMID 10748123, 22000519]; RGS3 (HPRD) [PMID 16637659]; SLC1A1 (BioGRID) [PMID 17459877]; SLC27A3 (BioGRID) [PMID 33961781]; SMPD2 (BioGRID) [PMID 33961781]; SPTAN1 (BioGRID) [PMID 9670010]; SRC (BioGRID/HPRD) [PMID 10458595, 12932824]; ST7 (BioGRID) [PMID 33961781]; TAP2 (BioGRID) [PMID 33961781]; TTC28 (BioGRID) [PMID 33961781]; UFSP2 (BioGRID) [PMID 33961781].
GRIN2A interacts with USP33 (BioGRID) [PMID 33961781].
GRIN2A is in a complex with CHRNA7 (CORUM) [PMID 29261717]; DLG4 (CORUM) [PMID 9892651]; FYN (CORUM) [PMID 9892651]; GRIN1 (IntAct) [PMID 14681455, 18184566, 19793963, 22246434, 24386575, 25556790 and 1 more]; GRIN2B (IntAct) [PMID 14681455, 18184566, 19793963, 22246434, 24386575, 25556790 and 1 more].